Organism: Mus musculus
Source: miEAA, miRPathDB GO Biological process mature

microRNAs (2):
- mmu-miR-127-3p
- mmu-miR-582-3p

microRNA set: regulation of receptor signaling pathway via JAK-STAT
